Compound: WAY-215857
Species: Homo sapiens
Database: Probes & Drugs

Targets (8):
- ALOX15 (arachidonate 15-lipoxygenase): biochemical pActivity 4.9
- CASP1 (caspase 1): biochemical pActivity 4.5
- BCL2A1 (BCL2 related protein A1): biochemical pActivity 5.26
- USP2 (ubiquitin specific peptidase 2): biochemical pActivity 4.6
- HSP90AA1 (heat shock protein 90 alpha family class A member 1): biochemical pActivity 5.08
- HSD17B10 (hydroxysteroid 17-beta dehydrogenase 10): biochemical pActivity 4.4
- CASP7 (caspase 7): biochemical pActivity 4.8
- HSP90AB1 (heat shock protein 90 alpha family class B member 1): biochemical pActivity 5.08
